microRNA set: RPL17-C18orf32
Species: Homo sapiens
Database: miEAA, NPInter precursor

microRNAs (1):
hsa-mir-1260b
